Gene set: glycolipid catabolic process
Species: Homo sapiens
Database: Harmonizome dataset GO Biological Process Annotations 2025
Description: The chemical reactions and pathways resulting in the breakdown of glycolipid, a class of 1,2-di-O-acylglycerols joined at oxygen 3 by a glycosidic linkage to a carbohydrate part (usually a mono-, di- or tri-saccharide). (Gene Ontology, GO_0019377)
Link: http://amigo.geneontology.org/amigo/term/GO:0019377
Set type: biological process
Association: gene-biological process associations from curated gene annotations
Measurement: association by literature curation

Genes (15):
ENPP7, FUCA1, GALC, GBA2, GBA3, GLB1, GM2A, M6PR, NAGA, NAT8, NEU2, NEU3, PNLIPRP2, SMPD1, SUMF1
